# PRKACA human kinase ARCHS4 coexpression

Organism: Homo sapiens
Source: Enrichr library ARCHS4 Kinases Coexp
Set type: genes whose expression correlates most with the named gene across public RNA-seq samples
Resource: http://amp.pharm.mssm.edu/archs4

Genes (299):
ABR, ACADVL, ACO2, ACTA1, ACTN2, ADD1, ADSS1, AGPAT3, AKT1, AKT1S1, AMPD1, ANAPC2, ANKRD23, ANKRD52, ANXA11, ANXA6, ARHGDIA, ARHGEF11, ART1, ASB10, ASB2, ATN1, ATP2A1, ATP2A2, ATXN2L,
ATXN7L3, BAG6, BIN1, BTBD2, C10orf71, CACNA1S, CACNB1, CACNG1, CALM3, CAMTA2, CAND2, CAPN3, CAPNS1, CARM1, CASQ1, CENPB, CHMP4B, CIC, CKM, CKMT2, CLPTM1, CLSTN1, CLUH, COQ8A, CORO6,
COX6A2, COX7A1, CPTP, CSNK1G2, CSRP3, CTDNEP1, CTDSP1, CTDSP2, CUEDC1, DAB2IP, DCAF6, DENND4B, DGKZ, DHRS7C, DLST, DMPK, DNAJB2, DNAJC5, DNASE1L1, DNM2, DUSP13B, DVL1, DYNLL2, DYSF, EEF1A2,
EHBP1L1, ENO3, ERF, ERGIC1, ESRRA, FASTK, FBRS, FHL1, FHL3, FHOD1, FITM1, FLII, FLOT1, FOXO4, FXYD1, FYCO1, FZR1, GAA, GBF1, GIT1, GNAI2, GNB1, GNB2, GPC1, GRINA,
GSK3A, GYS1, HHATL, HJV, HNRNPUL2, HNRNPUL2-BSCL2, HRC, HSPB6, HSPB7, HSPB8, ILRUN, INPPL1, INTS1, IQSEC1, ISY1-RAB43, ITPK1, JPH2, KCNJ12, KIF1C, KLC2, KLHL38, LASP1, LDB3, LDHD, LMOD2,
LRP10, LRRC14B, LRRC20, LSM14B, MAP2K2, MAP3K3, MAP4, MAPK8IP3, MAPKAPK2, MAPRE3, MAST2, MB, MED25, MEF2D, MFN2, MINK1, MLLT1, MPRIP, MXD4, MYADML2, MYBPC1, MYBPC2, MYH7, MYL2, MYL3,
MYLK2, MYO18A, MYOM1, MYOM2, MYOZ1, NACC1, NACC2, NCOR2, NDST1, NELFB, NEURL4, NFE2L1, NFIC, NFIX, NOP9, NUCB1, OGDH, OGFR, PACS1, PACSIN3, PADI2, PBX2, PDE4A, PEBP4, PERM1,
PGAM2, PHC2, PINK1, PIP4K2B, PIP5K1C, PITPNM1, PKN1, PLEKHM2, PLPP7, PNPLA6, PPP1R12C, PPP1R9B, PPP3R1, PPP6R1, PRKAG3, PRKCSH, PRR12, PRRC2A, PTP4A3, PTPA, PTPN23, PXN, PYGM, RAB1B, RAB5B,
RAB5C, RAD23A, RAPGEF1, RARA, REXO1, RIPOR1, RNPEPL1, RPS6KA4, RTN2, RXRA, RYR1, S100A1, SBF1, SCAF1, SCN1B, SCYL1, SDF4, SELENON, SEMA6C, SEPTIN9, SGCA, SH3BP5L, SHISA4, SIN3B, SIRPA,
SKI, SLC25A23, SLC2A4RG, SLC41A1, SLN, SMCO1, SMPX, SMTNL1, SMTNL2, SMYD1, SNRNP70, SNTA1, SPEG, SRL, STAC3, STK40, STRN4, STYXL2, SUPT6H, SVIL, SYNPO, SYPL2, SZRD1, TAOK2, TBC1D9B,
TCAP, TCEA3, TEF, TEX261, TFE3, TGFB1, TLE5, TMEM127, TMEM184B, TMEM250, TMEM259, TMEM38A, TMEM52, TMEM94, TMOD4, TNNC1, TNNC2, TNNI2, TNNT1, TNNT3, TOM1L2, TPCN1, TPM2, TRIM54, TRIM8,
TSC22D4, TSPAN9, U2AF2, UBE2M, UCP3, ULK1, UNC45B, UPF1, USF2, USP19, VGLL2, WBP2, WDTC1, ZBTB47, ZBTB7B, ZC3H7B, ZCCHC24, ZDHHC7, ZER1, ZFAND3, ZNF358, ZNF710, ZNF865, ZYX
